Transcription factor: ETV2 (ETS variant transcription factor 2)
Species: Homo sapiens
Database: ChEA3 tissue library, urinary
Content: genes co-expressed with the factor in samples of this tissue

Co-expressed genes (300):
CLDND2, AL358852.1, C19orf48P, CTD-2554C21.1, USP12PX, PMS2P7, RP11-540D14.8, PMS2P2, ZNF324B, RFESD, AD000671.6, RP11-493E3.2, RP11-475E11.9, RPL12P39, RP11-262M14.2, RFPL4AP1, AL022578.1, REXO1L12P, U91328.2, IGLVIV-65, RP11-109L13.5, NMNAT1P5, OR52J2P, Z95114.7, CH17-39B16.2,
MRPL55, RPS3AP41, AC004066.2, LA16C-306E5.1, RP11-49P4.7, ZSWIM2, DIRC1, GXYLT1P2, RP11-481H12.1, SPATS1, FGF6, SAXO1, RP4-575N6.2, AC104389.2, WRAP53, RP11-342F17.2, RP4-808O4.2, RP11-257K9.8, SUMO2P17, CYLC1, SNHG32, ABCB5, LIN37, RP11-66N5.2, HSPE1P5,
RP3-468K18.7, HES7, RP11-1099M24.8, RP11-76E16.2, TMC5, TRAV13-2, CUL1P1, CTD-2192J16.24, FAM221B, ZNF628, RP11-24M17.5, BPIFA3, RP11-119H12.5, RP11-529A4.12, RP5-890O15.3, MTND2P16, RP3-407E4.3, PPP1R26P4, C12orf57, RAC1P1, PAGE4, AC009517.2, AC005559.3, ZBED8, MRPS28,
CBX3P9, MADCAM1, RBM14-RBM4, CYB5D2, HOXD12, MARK2P6, AP000857.2, C2CD4B, NDUFS7, RPL21, CTD-2560C21.1, RP11-229P13.27, SETP5, OPALIN, RP11-701H24.9, RPL23A, CENPCP1, MTND4LP30, GOLGA6B, RP11-435I10.5, RPL21P120, DBP, RP11-178C3.8, H2BC6, RP11-201K10.3,
AC078899.3, TPMTP1, BOLA1, C19orf67, MAGED4, ZNRD2, RP11-490H24.5, H3C6, RP11-584P21.4, RP11-196G11.1, Z83313.1, UST, TMEM253, RP13-228J13.5, EEF1A1P33, LNP1, CYP11B2, HSPB3, TCF3P1, HYAL3, HES5, SEPTIN7P9, RP11-345J4.3, KNCN, RP11-236P24.1,
RPE65, CTD-2006C1.13, CTD-2021A8.2, FAM90A17, CTD-3222D19.2, NOP58, KRT10-AS1, MORN5, ANKRD34A, RBMX, CDNF, AC104389.1, CTD-2515H24.1, GPR62, TTC33, ZNF75A, CTC1, PABPC1P12, PDGFRL, TMEM187, ZNF565, UBAP2, RANBP1, PROCA1, RP11-259P6.3,
ZNF575, SDR42E2, FDXACB1, C19orf73, BORCS6, DKC1, HOXB1, COQ10BP2, FAM86GP, H4C9, GNL3, ANAPC15, RP11-564A8.4, CTD-2553L13.7, RP11-210K20.6, GPKOW, SLU7, B9D1, SLC22A10, H2BC7, CCNK, INHBC, POP4, FSCB, BRME1,
CFAP77, MRPL2, ING1, PMS2P1, TEX22, DEFA3, AKAP3, BIN3, CASP5, LTC4S, AC000089.3, C19orf44, CSRP3, SCAND3, C17orf67, TRO, FASTKD4, TMPRSS5, TMEM179B, RP11-54F2.1, FAM163B, ATRIP, TMEM11, RP11-302B13.1, KLF4P1,
CTD-2105E13.6, SNHG33, AC018892.9, AQP10, COMMD3-BMI1, RTL1, HOXA10-HOXA9, CDKN2C, CETN3, ZBED8L, HPGDS, C17orf78, IL17D, RP11-1084J3.1, UQCRQ, IFT57, FUT7, TMEM223, UBQLN4P1, CH17-270A2.2, ATP5MK, SIRT6, SHF, H2BC15, NUDT18,
STK16, TBCC, PITX2, MYBPH, PELO, SUGP1, KXD1, RP11-618N24.1, CTA-351J1.1, RP5-994D16.12, COX7C, AKT1S1, CCR10, TBX5, HTATSF1P1, AC004386.4, H2AC8, CRYZP2, FAM174C, RP11-628J14.1, CDC5L, CTD-3148I10.9, TBC1D23, MPL, ACTL10,
CCAR1, H4C15, RP11-255B23.1, PSENEN, HMGB3P22, GTF2IRD1P1, THAP8, LAMTOR4, NTMT1, TIMM8B, RHOQP2, RBX1, INTS5, RPP30, NDUFA7, DPY19L2P3, CA5BP1, MAB21L1, CCDC167, C8orf48, CYB561D2, DPM2, EXOSC4, NDUFB11, CBLN1,
RABGGTA, FBXW9, MATN4, MEPCE, MRPS12, PHB2, RAP2CP1, MRPS18A, EAPP, RPUSD2, AMYP1, SDHAF3, SLC15A5, THAP7, NDUFS6, AC004980.7, MXRA5Y, NPIPB7, PFDN6, JOSD2, TMEM107, SPATA32, BLTP3A, JTB, ZHX1-C8orf76
